Organism: Homo sapiens
Source: Enrichr library Rummagene kinases
Set type: gene sets mined from supplementary tables of open-access papers
Resource: https://rummagene.com/

Genes (40):
ACVR1B, ACVR2A, AJUBA, AKT1, AKT2, AKT3, ALK, ALOX12B, AMER1, APC, AR, ARAF, ARFRP1, ARHGAP35, ARHGEF12, ARID1A, ARID2, ARID5B, ASXL1, ATM, ATR, ATRX, AURKA, AURKB, AXIN1,
AXIN2, AXL, B2M, B4GALT3, BAP1, BARD1, BCL2, BCL2L1, BCL2L2, BCL6, BCOR, BCORL1, BLM, BMPR1A, BRAF

Gene set: PMC10060982-Table1.DOCX-0-ABL1 ABL1
Study: PMC10060982
